BoneMarrow_Croonquist03_39genes
Homo sapiens, GeneSigDB

Table 5.39 genes distinguish mutant N-Ras transfectants from all other treatments GEF indicates guanine exchange factor.

Tissue: Bone Marrow
Study organism: Human
Platform: affy_HG-U95Av2
Source paper: PMID 12791645, Table51

Genes (36):
- LY86 (lymphocyte antigen 86)
- RNASE6 (ribonuclease A family member 6)
- AMPH (amphiphysin)
- NRAS (NRAS proto-oncogene, GTPase)
- F12 (coagulation factor XII)
- OSBPL1A (oxysterol binding protein like 1A)
- DUSP6 (dual specificity phosphatase 6)
- AC092037.1
- PDE3B (phosphodiesterase 3B)
- SV2B (synaptic vesicle glycoprotein 2B)
- CD86 (CD86 molecule)
- ETV1 (ETS variant transcription factor 1)
- NCF1 (neutrophil cytosolic factor 1)
- GPM6B (glycoprotein M6B)
- HES1 (hes family bHLH transcription factor 1)
- KCNN4 (potassium calcium-activated channel subfamily N member 4)
- CEACAM1 (CEA cell adhesion molecule 1)
- ITM2A (integral membrane protein 2A)
- TGFA (transforming growth factor alpha)
- MRAS (muscle RAS oncogene homolog)
- SASH3 (SAM and SH3 domain containing 3)
- IGHG3 (immunoglobulin heavy constant gamma 3 (G3m marker))
- CAPN5 (calpain 5)
- JCHAIN (joining chain of multimeric IgA and IgM)
- SEPTIN6 (septin 6)
- CX3CR1 (C-X3-C motif chemokine receptor 1)
- RRP8 (ribosomal RNA processing 8)
- INPP5J (inositol polyphosphate-5-phosphatase J)
- ERBB3 (erb-b2 receptor tyrosine kinase 3)
- CLC (Charcot-Leyden crystal galectin)
- GATM (glycine amidinotransferase)
- ADAM21 (ADAM metallopeptidase domain 21)
- SLC27A2 (solute carrier family 27 member 2)
- PCDHGC3 (protocadherin gamma subfamily C, 3)
- NPR2 (natriuretic peptide receptor 2)
- UGT2B17 (UDP glucuronosyltransferase family 2 member B17)
